Organism: Danio rerio
Source: Gene Ontology annotations
Aspect: molecular function
Evidence codes: IBA biological aspect of ancestor

Genes annotated directly (1):
- dusp19a: enables, IBA

GO term: JUN kinase phosphatase activity
Catalysis of the reaction: JUN kinase serine/threonine/tyrosine phosphate + H2O = JUN kinase serine/threonine/tyrosine + phosphate.
Identifier: GO:0008579
Parent terms: is a protein tyrosine/serine/threonine phosphatase activity
